# centronuclear myopathy X-linked

Organism: Homo sapiens
Source: Alliance of Genome Resources disease annotations
Evidence codes: IAGP association of genotype and phenotype; IEA electronic annotation

A centronuclear myopathy that has material basis in X-linked inheritance of mutations in MTM1 on Xq28.

Associated genes (9):
- MTM1 (myotubularin 1): implicated, IAGP | implicated via orthology, IEA based on YMR1 (Sce), mtm (Dme), mtm1 (Dre)
- MTMR1 (myotubularin related protein 1): implicated via orthology, IEA based on YMR1 (Sce), mtm (Dme)
- MTMR2 (myotubularin related protein 2): implicated via orthology, IEA based on YMR1 (Sce), mtm (Dme)
- MTMR3 (myotubularin related protein 3): implicated via orthology, IEA based on YMR1 (Sce)
- MTMR4 (myotubularin related protein 4): implicated via orthology, IEA based on YMR1 (Sce)
- MTMR6 (myotubularin related protein 6): implicated via orthology, IEA based on YMR1 (Sce)
- MTMR7 (myotubularin related protein 7): implicated via orthology, IEA based on YMR1 (Sce)
- MTMR8 (myotubularin related protein 8): implicated via orthology, IEA based on YMR1 (Sce)
- MTMR9 (myotubularin related protein 9): implicated via orthology, IEA based on YMR1 (Sce)

Identifier: DOID:0111225
Synonyms: CNMX; MTMX; XLCNM; X-linked myotubular myopathies; X-linked myotubular myopathy; XLMTM
Parent terms: is a centronuclear myopathy; is a congenital structural myopathy
